# immunodeficiency 38

Organism: Danio rerio
Source: Alliance of Genome Resources disease annotations
Evidence codes: IEA electronic annotation

A primary immunodeficiency disease characterized by development of severe clinical disease upon infection with weakly virulent mycobacteria and intracranial calcification that has material basis in homozygous or compound heterozygous mutation in the ISG15 gene on chromosome 1p36.33.

Associated genes (1):
- isg15 (ISG15 ubiquitin like modifier): implicated via orthology, IEA based on ISG15 (Hsa)

Identifier: DOID:0111934
Synonyms: autosomal recessive ISG15 deficiency; IMD38; immunodeficiency 38, mycobacteriosis, autosomal recessive; immunodeficiency 38 with basal ganglia calcification; Mendelian susceptibility to mycobacterial diseases due to complete ISG15 deficiency
Parent terms: is a autosomal recessive disease; is a basal ganglia calcification; is a primary immunodeficiency disease; is a Nontuberculous Mycobacterium Infections
